Organism: Mus musculus
Source: MSigDB 2026.2.Mm, Mammalian Phenotype Ontology

Members (19):
- 4930453N24Rik (RIKEN cDNA 4930453N24 gene)
- Ccdc154 (coiled-coil domain containing 154)
- Clcn7 (chloride channel, voltage-sensitive 7)
- Csf1 (colony stimulating factor 1 (macrophage))
- Csf1r (colony stimulating factor 1 receptor)
- Fos (Fos proto-oncogene, AP-1 transcription factor subunit)
- Mitf (melanogenesis associated transcription factor)
- Nkx2-3 (NK2 homeobox 3)
- Ostm1 (osteopetrosis associated transmembrane protein 1)
- Pax9 (paired box 9)
- Pthlh (parathyroid hormone-like peptide)
- Slc4a2 (solute carrier family 4 (anion exchanger), member 2)
- Snx10 (sorting nexin 10)
- Spi1 (Spi-1 proto-oncogene)
- Src (src proto-oncogene, non-receptor tyrosine kinase)
- Tcirg1 (T cell, immune regulator 1, ATPase, H+ transporting, lysosomal V0 protein A3)
- Tnfrsf11a (tumor necrosis factor receptor superfamily, member 11a, NFKB activator)
- Tnfsf11 (tumor necrosis factor (ligand) superfamily, member 11)
- Traf6 (TNF receptor-associated factor 6)

Gene list: MP_IMPAIRED_TOOTH_ERUPTION
reduced ability or inability of one or more of the teeth to grow into the oral cavity
Exact source: MP:0014805
